# abnormal development of spleen

Organism: Xenopus tropicalis
Source: Xenbase phenotype annotations

An abnormal development of the spleen.

Genes whose perturbation gives this phenotype (1):
- rpsa (ribosomal protein SA): morpholino injection PMID:30337486

Identifier: XPO:0132370
